GO term: protein kinase regulator activity
Species: Schizosaccharomyces pombe
Database: Gene Ontology annotations
Description: Modulates the activity of a protein kinase, an enzyme which phosphorylates a protein.
Identifier: GO:0019887
Parent terms: is a kinase regulator activity
Child terms with annotated genes: protein kinase inhibitor activity (9); cAMP-dependent protein kinase regulator activity (1); cyclin-dependent protein kinase regulator activity (18); protein kinase activator activity (34)
Aspect: molecular function
Evidence codes: EXP inferred from experiment; IBA biological aspect of ancestor; IEA electronic annotation; ISO sequence orthology

Genes annotated directly (5):
- amk2 (serine/threonine protein kinase AMPK (beta) regulatory subunit Amk2): enables, ISO
- ckb2 (CK2 family regulatory subunit protein): enables, IEA; IBA
- bit61 (Protor homolog, Bit61): enables, EXP PMID:21035342; IBA
- ryh1 (Rab family GTPase Ryh1): enables, EXP (has input tor1; part of positive regulation of TORC2 signaling) PMID:21035342
- ckb1 (CK2 family regulatory subunit Ckb1): enables, IEA; IBA

Genes annotated directly: enables, IBA (4):
- atg13 (autophagy-associated protein kinase regulatory subunit Atg13)
- bit2 (HbrB family protein involved in TOR signaling Bit2)
- cbs2 (protein kinase activator)
- gcn1 (translation initiation regulator Gcn1)

Further genes annotated to more specific terms (48):
dfp1 crs1 gtr2 ecl1 cdc13 rpp101 rpp102 mob1 lsc1 ste4 pas1 lsg1 nif1 pch1 cig1 mei3 psl1 atg11 srb11 pmo25 spo6 rum1 pmh1 ecl3 skb5
rho1 ras1 cut12 cig2 rho2 puc1 skb15 cdc14 rpp103 rem1 suc1 clg1 ecl2 mob2 lcp1 cgs1 mcs2 atg17 gtr1 rhb1 rad9 mcs4 cdc42
